Organism: Homo sapiens
Source: Harmonizome dataset DrugBank Drug Targets
Set type: drug
Association: protein-drug associations by manual literature curation
Measurement: association by literature curation

Genes (10):
- ABCB1 (ATP binding cassette subfamily B member 1)
- CACNA1C (calcium voltage-gated channel subunit alpha1 C)
- CACNA1D (calcium voltage-gated channel subunit alpha1 D)
- CACNA1S (calcium voltage-gated channel subunit alpha1 S)
- CACNA2D1 (calcium voltage-gated channel auxiliary subunit alpha2delta 1)
- CACNB2 (calcium voltage-gated channel auxiliary subunit beta 2)
- CYP1A2 (cytochrome P450 family 1 subfamily A member 2)
- CYP3A4 (cytochrome P450 family 3 subfamily A member 4)
- CYP3A5 (cytochrome P450 family 3 subfamily A member 5)
- CYP3A7 (cytochrome P450 family 3 subfamily A member 7)

Gene list: Nisoldipine
Link: http://www.drugbank.ca/drugs/DB00401
